dry eye syndrome
Rattus norvegicus, Rat Genome Database disease ontology annotations

A lacrimal apparatus disease that is characterized by persistent irritation or burning of the coreneal surface.

Identifier: DOID:10140
Synonyms: dry eye disease; dry eye syndromes; tear film insufficiency
Parent terms: is a lacrimal apparatus disease
Child terms with annotated genes: Sjogren's syndrome (72); keratoconjunctivitis sicca (11)
Evidence codes: IDA direct assay; ISO sequence orthology; ISS sequence or structural similarity

Genes annotated directly (27):
- Calml5 (calmodulin-like 5): severity, ISO PMID:28918083
- Ifng (interferon gamma): ISO PMID:17525184
- Hspa4 (heat shock protein family A (Hsp70) member 4): ISO PMID:22355243
- Ccl4 (C-C motif chemokine ligand 4): ISO PMID:20575639
- Muc5ac (mucin 5AC, oligomeric mucus/gel-forming): ISO PMID:21283525; ISO PMID:23272068; ISO PMID:23538614; 1 more | treatment, IDA PMID:19415319; ISO PMID:17982500
- Anxa1 (annexin A1): ISO PMID:23201116
- Tnf (tumor necrosis factor): treatment, ISO PMID:23211823
- Col5a1 (collagen type V alpha 1 chain): ISO from ClinVar PMID:25741868
- Tgfb1 (transforming growth factor, beta 1): ISO from CTD PMID:22194977
- Muc1 (mucin 1, cell surface associated): ISO PMID:18619437; ISO PMID:22089171
- Muc16 (mucin 16, cell surface associated): ISO PMID:22089171
- Il6 (interleukin 6): susceptibility, ISO PMID:18419107
- Mmp3 (matrix metallopeptidase 3): ISO PMID:22590618
- Tgm1 (transglutaminase 1): ISO from CTD PMID:16146918
- Tlr4 (toll-like receptor 4): ISO PMID:23372055
- Muc5b (mucin 5B, oligomeric mucus/gel-forming): ISO PMID:23272068
- Il1rn (interleukin 1 receptor antagonist): ISO PMID:20508732
- Tlr3 (toll-like receptor 3): ISO PMID:23372055
- Ccr5 (C-C motif chemokine receptor 5): ISO PMID:16682594
- Ccl20 (C-C motif chemokine ligand 20): treatment, ISO PMID:23702781
- Il10 (interleukin 10): ISO PMID:23752063
- Il1b (interleukin 1 beta): ISO PMID:22128229
- Tlr2 (toll-like receptor 2): ISO PMID:22025895; ISO PMID:23372055
- Adipoq (adiponectin, C1Q and collagen domain containing): treatment, ISO PMID:23211823
- Ccr2 (C-C motif chemokine receptor 2): ISO PMID:19597109
- C3 (complement C3): severity, ISO PMID:28918083
- Sod1 (superoxide dismutase 1): ISO PMID:24168989; ISS from MouseDO

Genes annotated directly: ISS from MouseDO (4):
- Aqp5 (aquaporin 5)
- Awat2 (acyl-CoA wax alcohol acyltransferase 2)
- Far2 (fatty acyl CoA reductase 2)
- Pltp (phospholipid transfer protein)

Shown not to apply (1):
- Il1b : no association, ISO PMID:22128229

Further genes annotated to more specific terms (67):
Vip Nefl Apoe Rorc Cd40lg Il12a Ptpn22 Dgkq Cast Nfkbia St14 Aire Prdm1 RT1-Ba Ncf1 Tnip1 Thbs1 Map3k14 Irak1bp1 Satb1 Crp Il17a Scn8a Pon1 RT1-Db1
Cyp19a1 Itsn2 Sack1h Muc4 Lta Selp Cyp1a1 Tnfaip3 Il18 Fcgr2a Il2ra Reg1a Ca2 Traf3ip2 Phip Bst2 RT1-Bb E2f1 Ccr7 Bdnf Mmp9 Vim Hmox1 Gtf2i Pttg1
Stat4 Muc19 Ctla4 Il13 Ca1 Icam1 Id3 Fas Adss1 Hnrnph1 Il2 Gdnf Il23r Tnfsf13b Nrtn Afg3l2 Il4
